Organism: Drosophila melanogaster
Source: Alliance of Genome Resources curated wild-type expression

Genes expressed here (1):
- T48 (Transcript 48): (embryonic stage 14, RNA in situ) PMID:1979146

Structure: mesothoracic segment anterior compartment
Any embryonic segment anterior compartment (FBbt:00111533) that is part of some mesothoracic segment (FBbt:00000018).
Identifier: FBbt:00007634
Parent terms: is a embryonic segment anterior compartment; part of mesothoracic segment; part of parasegment 4
